GO term: succinate-CoA ligase (ADP-forming) activity
Species: Sus scrofa
Database: Gene Ontology annotations
Description: Catalysis of the reaction: ATP + succinate + CoA = ADP + succinyl-CoA + phosphate.
Identifier: GO:0004775
Parent terms: is a succinate-CoA ligase activity
Aspect: molecular function
Evidence codes: IBA biological aspect of ancestor; IEA electronic annotation

Genes annotated directly (2):
- SUCLA2 (succinate-CoA ligase ADP-forming subunit beta): contributes to, IEA | enables, IEA; IBA
- SUCLG1 (succinate-CoA ligase GDP/ADP-forming subunit alpha): enables, IEA; IBA

Shown not to apply (1):
- SUCLG2 (succinate-CoA ligase GDP-forming subunit beta): enables, IBA
